# alzheimer's disease

Organism: Homo sapiens
Source: Harmonizome dataset DISEASES Experimental Gene-Disease Association Evidence Scores
Set type: disease
Association: gene-disease associations by integrating evidence from experimental studies
Measurement: genetic association by data aggregation from genome-wide association and other genetic association studies

A tauopathy that results in progressive memory loss, impaired thinking, disorientation, and changes in personality and mood starting and leads in advanced cases to a profound decline in cognitive and physical functioning and is marked histologically by the degeneration of brain neurons especially in the cerebral cortex and by the presence of neurofibrillary tangles and plaques containing beta-amyloid. It is characterized by memory lapses, confusion, emotional instability and progressive loss of mental ability. (Human Disease Ontology, DOID_10652)

Genes (195):
MS4A5, BCAM, HMGA2, APOC1, BCL3, MS4A4A, GAB2, FRMD4A, MTHFD1L, CR1, EPHA1, CLU, PICALM, CYP19A1, ABCA7, SORL1, CEACAM16, CD33, PPP1R37, GLIS3, CD2AP, SRRM4, BCHE, ZNF292, EDAR,
SCARA3, APOC4, EMC1, UPP2, GRIN2B, IRS1, NECTIN2, CELF2, PCDH11X, EFNA5, SELP, PCED1B, F13A1, PPP1R3B, EXOC1, WDR1, CLPTM1, DTWD2, CCR3, DCHS2, UNC5C, RFC3, TMEM74, RBBP6, CDH4,
CMAS, SHB, CADPS2, VSNL1, BOK, PRUNE2, KLHL23, EDIL3, LUZP2, CLEC16A, GLYATL3, WFDC2, FGF10, RFPL3, CSMD2, MMP12, TOMM40, MUC21, MSX1, FARP1, BIN1, ATP8B4, MS4A6A, TTLL7, STXBP6,
ITGA1, BIRC3, RSPO2, EPC2, LRRFIP2, CCDC134, ATXN7L1, APOE, MPZL1, ATP6V1C1, SPTLC3, LMOD3, PLEKHG5, SLC44A5, AEBP2, TNRC6C, SLC4A1AP, RELN, MROH8, PALM2AKAP2, PLXNA4, NFIB, ZNF221, CNTN5, CDC42EP3,
ZNF326, TMEM38B, SCAMP1, ZBP1, ADCY8, DNAH11, MPP7, NCR2, ARID1B, MAGI2, ADAMTS9, RBMS3, LRAT, FRMD6, TLE1, DMXL1, UTP20, PTMAP5, HRK, RORA, PRSS55, CDON, IKZF1, CUBN, SPTLC1,
LINC00588, CFAP45, STX2, CSNK1G3, PUM3, GDA, PRR23E, RMP64, STK24, SLITRK3, VPS13B, PDS5B, DOK5, CCNG1, PAK2, SLC2A9, ROR1, ZNF28, MYOF, CAND1, DIAPH3, RNF6, ZNF320, CLVS1, RPN2,
MS4A4E, POLN, PAX2, S100A6, COL13A1, PCNX1, SLC17A2, EMSY, ME2, HMGB1, GFRA2, MRPL14, STAG2, ARSB, BRINP3, MGST3, DAB1, PKHD1, CNTNAP4, DIP2C, NME9, SEC11C, PROX1, CDH8, PHLPP2,
STK11, TRAM1L1, SASH1, PITPNC1, NAV1, SCAF11, BASP1, KLHL29, SLC28A1, ST6GAL2, ABCA1, MAL2, SPMIP7, RAD51AP2, DISC1, UTS2B, CNTNAP2, NCAM1, HAS2, CHL1
